# endocardial fibroelastosis

Organism: Homo sapiens
Source: Harmonizome dataset DISEASES Text-mining Gene-Disease Association Evidence Scores
Set type: disease
Association: gene-disease associations from automated text-mining of biomedical literature
Measurement: association by text-mining

An endocardium disease that is characterized by a thickening of the inmost lining of the heart chambers due to an increase in the amount of supporting connective tissue and elastic fibers. (Human Disease Ontology, DOID_12929)

Genes (20):
TAFAZZIN, NEBL, CA5B, ACTN2, CSRP3, BLVRA, GAA, GAB2, RO60, A1BG, IDUA, TRIM21, FABP3, GRB2, ANGPT1, MIB1, MBTPS1, ZYX, GZMB, TNNT2
